Organism: Gallus gallus
Source: Gene Ontology annotations
Aspect: molecular function
Evidence codes: IBA biological aspect of ancestor; IEA electronic annotation

Genes annotated directly (1):
- FH: enables, IEA; IBA

GO term: fumarate hydratase activity
Catalysis of the reaction: (S)-malate = fumarate + H2O.
Identifier: GO:0004333
Parent terms: is a hydro-lyase activity
